Gene list: dorsal part of alar p2
Species: Mus musculus
Database: Enrichr library Allen Brain Atlas
Set type: genes expressed above or below the brain average in a brain structure
Resource: http://www.brain-map.org/

Up-regulated or higher (301):
1700024G13Rik, Aass, Abca4, Ace, Adgrf4, Agxt2, Ahnak, Aifm3, Ak7, Akna, Akr7a5, Amigo2, Ankrd23, Ankrd44, Ano1, Aqp1, Atp11a, Axin2, Bbx, Bcl2a1a, Btnl2, C11ORF70, C11ORF88, C15ORF26, C16ORF52,
C1ORF189, C1ORF192, C20ORF96, C2cd4c, C9ORF117, C9ORF64, Ca9, Cables1, Cacfd1, Cacna2d4, Capsl, Cbfa2t3, Ccdc13, Ccl25, Ccnl1, Cd63, Cd9, Cdc14a, Cdh5, Cdhr4, Cemip2, Cfap65, Chrna3, Chrnb3, Chst10,
Chst2, Cidea, Cldn2, CLEC18B, Clec4a2, Clec4d, Clec7a, Cltrn, Clvs2, Cnmd, Cnnm2, Cnst, Col8a1, Cox18, Cpt1a, Cpxm1, Csrp2, Ctdsp1, Ctnnbip1, Ctsc, Cubn, Cyp7b1, Dab2, Dcdc5, Dcst1,
Ddx59, Dennd2b, Dnai3, Dnai4, Dnajb13, Dnajc3, Dnali1, Dnase1, Dnhd1, Dok2, Drc11, Dsg3, Dsp, Dync2li1, Dynlrb2, Ebpl, Edn1, Eef2kmt, Efhc1, Efna4, Efs, Egf, Elfn1, Elovl7, Emg1,
Enkur, Eno4, Epas1, Epha1, Epha7, Ermap, Fads2, Fam149a, Fam161a, Fancc, Fhad1, Frem1, Fut7, Fzd10, Fzd7, Gata1, Gdpd5, Ggn, Gjb3, Gpr139, Gpr151, Gpr4, Gprin2, Grem1, Grik4,
Grin2d, Haus1, Hc, Hdac8, Hephl1, Hipk1, Hjv, Hnrnph3, Hpdl, Htatsf1, Id1, Igsf5, Il36a, Inhbe, Inmt, Insl6, Ints3, Iqub, Irx1, Irx2, Isg20, Itch, Itgb2, Itgb5, Kcng2,
Kctd8, KIAA0391, Kiss1r, Klhdc8b, Klk14, Klrb1, Kremen1, Lama5, Lamc3, Lct, Lefty2, Lhfpl2, Limd1, Lman1l, Lratd2, Lrp6, Lrp8, Lrrc18, Lrrc3b, Lrrc46, Lrrtm4, Man2b2, Maob, Map3k6, Mcm3,
Mcub, Mettl27, Minar1, Mitf, Mlf1, Mmp14, Mmut, Morn2, Mr1, Mrm2, Ms4a8a, Msx1, Musk, Mylk3, Myo7a, Nedd9, Nek7, Nfkb2, Nos2, Npm3, Npr1, Nptx2, Nt5c2, Ntf3, Ntsr2,
Oprm1, OR13C8, Or14j1, Id3, Or2ag1, Osm, Otx2, Parp4, Patz1, Pbxip1, Pcgf6, Pcolce, Pip5k1b, Plekhb1, Pltp, Pnp, Postn, Pou4f1, Ppil6, Prelp, Prkar2a, Prkcq, Prlr, Ptger1, Ptpdc1,
Rassf9, Rest, Rgs5, Rin3, RNASET2, Robo1, Rrm2, Rspo3, Samd11, Scgn, Scrn1, Scube1, Scube3, Sdad1, Sema3d, Serpinf2, Serpinh1, Serpini2, Shisal1, Slc24a5, Slc25a41, Slc26a1, Slc26a11, Slc31a1, Slc39a11,
Slc7a11, Smpdl3a, Sned1, Sorbs3, Sostdc1, Spata18, Spen, Spink8, Ss18, Stc2, Steap1, Sulf1, Sytl1, Tac2, Tacr1, Tacr2, Tdo2, Tdrd1, Tekt1, Tgfb2, Tm4sf20, Tmem131l, Tmem176a, Tmem176b, Tmem212,
Tmem229a, Tmem237, Tmem72, Tmem87b, Traf3ip2, Trp53, Ttll8, Ubxn1, Ubxn10, Ugt2a2, UGT2B7, Usp18, Vav2, Vim, Vwa3a, Wdfy1, Wdr38, Wfdc1, Wfikkn2, Wif1, Wt1, Zfp64, Zkscan5, Zmym4, Znrf4,
Zpbp

Down-regulated or lower (300):
Rab7b Fgf9 Phtf1 Ppm1m Proc Tle6 Ttc39b Kifc1 Tut1 Snu13 Fam199x Dexi Mdga2 Htr6 Sfrp1 Sbsn Slc20a1 Dync1i1 Nek2 Myh14 Trpm2 C12ORF43 Mcrip2 Iqsec3 Eefsec
C1ORF116 Il17rd Clip4 Vps72 LOC100505478 Sost Prph Arhgef12 Tmem128 Akap3 Myh11 Tgfbr3 Sgpp2 Pip Pnck Mrpl45 Wdr70 Coq5 Znhit1 Stc1 Leprot Gad2 Bmper Acbd6 Asgr1
Sytl5 Cybrd1 Jrk Lcmt1 Cnr2 Cckar Ppp2ca Tex10 L2hgdh Sstr3 Col4a2 Tmem125 Nfs1 Naa10 Rabep2 Ctnnd2 Ddx27 Trnau1ap Slc35b2 Omg Sv2c KIAA1522 Ripply3 Slc16a14 Ntm
Bag2 Slc3a1 Gpatch3 Dpf2 Entpd6 Rax Pam16 Bid Hes6 Romo1 Lrrc49 Serpini1 Gng11 Gtf2h2 Lysmd2 Rmnd1 Gpr87 Sgcd ZNF397 Trappc2l Acsbg1 Dok5 Hsf4 C10ORF76 Dele1
Gas1 Slco4a1 Zfp750 Igf2bp1 Usp10 Gtf2h4 Ncam1 Snrpb2 Pcdhb12 Etv3 Tead2 Gad1 Glrb Fbf1 Foxd3 Nmrk1 Soat2 Stn1 Nol8 Plk1 C10ORF35 C16ORF92 Atpaf1 Sh3bp5l Pex5
Tgif1 Rusc1 Wdr18 Cmklr1 Pfkfb3 Dlx5 Vwa5b2 Pcdh7 Smarcc1 Stat5a AMELY Trh Metrnl Pllp Erbb2 Stim1 Gna15 Osbpl6 Galnt11 Guk1 Sorcs1 Tmem14a Pxk Cpn2 Junb
Bnip3 Foxb1 Nsun5 C3ORF62 Prmt3 Pax8 Rab30 Sirt3 Gfi1b Zscan20 Saa1 Slc35f4 Sh3bp1 Lrrtm3 Insyn2a Gpr174 Tmem143 Pde4a Dpysl4 Rundc1 Mrps12 Timm8a1 Pak1 Igf2bp2 CCL21
Vamp1 Htr1b Rasgef1c Ugp2 Emd Cd1d1 Pdgfa C5ORF22 Tyms Taf1d Ubxn8 Ap4b1 Rnd1 Gnb5 Myo1c C9ORF16 Nr4a1 Wnt1 Melk Mtf1 Nudt9 Kif2c Slc36a1 Slc32a1 Bub1
Dvl2 Rarres1 Lsm2 Lsm4 Npffr2 Gne Pvalb Slc27a4 Hoxc11 Kin St8sia5 Scamp3 Ctf1 Hrh1 Aplf Lamb3 Tnfrsf12a Nqo2 Gabrp Dlx1 Pdcd11 CYP4F8 C6ORF203 Cops8 Dnajb12
Crhr1 Dmac2 Nmur1 Paqr4 Hnf1b Cd302 Ccpg1 Krt7 Atp2b4 Dcaf17 Prss56 Fbxo2 Pxn Adgrl2 Mylpf Siglecg Gjd2 Rara Ikbkb Crem Ufsp2 Ptpn22 Cxcl16 Fgl2 Atp8a2
Hhipl1 Tubb4a Slx4 Agtr1a Atp2a3 Dgkk Cby3 Sema4f Arhgdig Hapln4 Dhcr7 Cckbr Samd15 Crybb1 Esrp2 Lpar2 Rfk Cdc42ep3 Rps13 Kcnc4 Bud23 C7ORF34 Mettl6 Kcnv2 Oxtr
Guca2b Adcy3 Jund Tmem11 Ptprt Ppip5k2 Cmtm4 Meis2 Adm Chrm2 Gmfb Coro6 Hemk2 Fndc7 Ar Htra1 Slc6a1 Mrps18b Phyhipl Tnnt3 Gdf7 ZNF184 Scn4a Ttl Dennd2c
